microRNA set: biogenic amine metabolic process (GO:0006576)
Species: Mus musculus
Database: miEAA, GO Annotations indirect mature

microRNAs (11):
mmu-miR-132-3p, mmu-miR-136-5p, mmu-miR-149-5p, mmu-miR-181a-5p, mmu-miR-22-3p, mmu-miR-223-3p, mmu-miR-30e-5p, mmu-miR-324-3p, mmu-miR-362-5p, mmu-miR-669f-3p, mmu-miR-7b-5p
